# DIETHYLTRYPTAMINE

Organism: Homo sapiens
Source: Probes & Drugs

Targets (4):
- HTR1A (5-hydroxytryptamine receptor 1A): biochemical pActivity 6.75
- HTR2C (5-hydroxytryptamine receptor 2C): biochemical pActivity 6.98
- HTR6 (5-hydroxytryptamine receptor 6): inhibitor; cellular pActivity 6.24
- HTR2A (5-hydroxytryptamine receptor 2A): biochemical pActivity 6.07
